Organism: Mus musculus
Source: miEAA, GO Annotations indirect mature

microRNAs (33):
mmu-miR-124-3p, mmu-miR-124-5p, mmu-miR-1251-5p, mmu-miR-129-1-3p, mmu-miR-129-2-3p, mmu-miR-136-5p, mmu-miR-1896, mmu-miR-1930-5p, mmu-miR-1b-3p, mmu-miR-205-5p, mmu-miR-212-5p, mmu-miR-296-3p, mmu-miR-3064-5p, mmu-miR-3085-3p, mmu-miR-30a-5p, mmu-miR-30c-5p, mmu-miR-3100-5p, mmu-miR-3108-5p, mmu-miR-340-5p, mmu-miR-34a-5p, mmu-miR-362-5p, mmu-miR-450b-3p, mmu-miR-466d-5p, mmu-miR-466h-5p, mmu-miR-466i-5p,
mmu-miR-466j, mmu-miR-466k, mmu-miR-466l-5p, mmu-miR-466m-5p, mmu-miR-466n-5p, mmu-miR-5128, mmu-miR-541-5p, mmu-miR-669m-5p

microRNA set: negative regulation of protein processing (GO:0010955)
